Advanced glycosylation end product-specific receptor messenger RNA (AGER mRNA)
Therapeutic Target Database, clinical trial target

Gene: AGER
Synonyms: Receptor for advanced glycosylation end products (mRNA)
Class: mRNA target
Function: Cell surface pattern recognition receptor that senses endogenous stress signals with a broad ligand repertoire including advanced glycation end products, S100 proteins, high-mobility group box 1 protein/HMGB1, amyloid beta/APP oligomers, nucleic acids, phospholipids and glycosaminoglycans (PubMed:27572515, PubMed:28515150, PubMed:34743181). Advanced glycosylation end products are nonenzymatically glycosylated proteins which accumulate in vascular tissue in aging and at an accelerated rate in diabetes (PubMed:21565706). These ligands accumulate at inflammatory sites during the pathogenesis of various diseases, including diabetes, vascular complications, neurodegenerative disorders, and cancers and RAGE transduces their binding into pro-inflammatory responses. Upon ligand binding, uses TIRAP and MYD88 as adapters to transduce the signal ultimately leading to the induction or inflammatory cytokines IL6, IL8 and TNFalpha through activation of NF-kappa-B (PubMed:21829704). Interaction with S100A12 on endothelium, mononuclear phagocytes, and lymphocytes triggers cellular activation, with generation of key pro-inflammatory mediators (PubMed:19386136). Interaction with S100B after myocardial infarction may play a role in myocyte apoptosis by activating ERK1/2 and p53/TP53 signaling (By similarity). Contributes to the translocation of amyloid-beta peptide (ABPP) across the cell membrane from the extracellular to the intracellular space in cortical neurons (PubMed:19906677). ABPP-initiated RAGE signaling, especially stimulation of p38 mitogen-activated protein kinase (MAPK), has the capacity to drive a transport system delivering ABPP as a complex with RAGE to the intraneuronal space. Participates in endothelial albumin transcytosis together with HMGB1 through the RAGE/SRC/Caveolin-1 pathway, leading to endothelial hyperpermeability (PubMed:27572515). Mediates the loading of HMGB1 in extracellular vesicles (EVs) that shuttle HMGB1 to hepatocytes by transferrin-mediated endocytosis and subsequently promote hepatocyte pyroptosis by activating the NLRP3 inflammasome (PubMed:34743181). Promotes also extracellular hypomethylated DNA (CpG DNA) uptake by cells via the endosomal route to activate inflammatory responses (PubMed:24081950, PubMed:28515150). {ECO:0000250|UniProtKB:Q62151, ECO:0000269|PubMed:19906677, ECO:0000269|PubMed:20943659, ECO:0000269|PubMed:21559403, ECO:0000269|PubMed:21565706, ECO:0000269|PubMed:21829704, ECO:0000269|PubMed:24081950, ECO:0000269|PubMed:27572515, ECO:0000269|PubMed:28515150, ECO:0000269|PubMed:34743181}.

Drugs by highest clinical status
Phase 1: ARO-RAGE
